TMEM255A (Homo sapiens): relations recorded in MSigDB transcription factor motif sets

TMEM255A has its expression controlled by ALX1; CEBPA; CEBPB; CUX1; E2F1; EBF2; FOXM1; GATA1; LEF1; LHX3; MAF; MAZ; MEF2A; MYOD1; NRF1; PAX8; PITX2; POU3F1; REPIN1; SMAD1; SP3; TCF12; TFAP4; TFDP1; TRAF4.
TMEM255A has its expression controlled by ZIC1; ZIC2; ZIC3.